Set: Triton X-100 BOSS
Species: Homo sapiens
Database: Enrichr library DSigDB
Set type: genes related to a drug: targets, kinase assay hits, perturbation signatures and literature links
Resource: http://tanlab.ucdenver.edu/DSigDB/DSigDBv1.0/

Genes (33):
- ALB (albumin)
- AR (androgen receptor)
- ATP8A2 (ATPase phospholipid transporting 8A2)
- AWAT2 (acyl-CoA wax alcohol acyltransferase 2)
- CAV3 (caveolin 3)
- CDH2 (cadherin 2)
- CLDN7 (claudin 7)
- CSN2 (casein beta)
- CYP19A1 (cytochrome P450 family 19 subfamily A member 1)
- EDN1 (endothelin 1)
- ERBB2 (erb-b2 receptor tyrosine kinase 2)
- F9 (coagulation factor IX)
- FLOT1 (flotillin 1)
- FN1 (fibronectin 1)
- GINS1 (GINS complex subunit 1)
- GJA1 (gap junction protein alpha 1)
- HPD (4-hydroxyphenylpyruvate dioxygenase)
- INS (insulin)
- KAT5 (lysine acetyltransferase 5)
- LDHA (lactate dehydrogenase A)
- MPO (myeloperoxidase)
- NFE2L2 (NFE2 like bZIP transcription factor 2)
- OPTN (optineurin)
- PAH (phenylalanine hydroxylase)
- PHETA1 (PH domain containing endocytic trafficking adaptor 1)
- PLA2G1B (phospholipase A2 group IB)
- PRDX2 (peroxiredoxin 2)
- PRSS3 (serine protease 3)
- PTGES (prostaglandin E synthase)
- SLC25A16 (solute carrier family 25 member 16)
- SLC25A20 (solute carrier family 25 member 20)
- TDP1 (tyrosyl-DNA phosphodiesterase 1)
- TRAPPC9 (trafficking protein particle complex subunit 9)
